# TG(18:0/22:1(13Z)/22:1(13Z))

Organism: Homo sapiens
Source: Harmonizome dataset HMDB Metabolites of Enzymes
Set type: metabolite
Association: protein-metabolite associations by manual literature curation
Measurement: association by literature curation

Genes (34):
LPL, MOGAT1, CES1, PNLIP, PNLIPRP2, MTTP, CEL, SLC27A1, MGLL, CETP, CPT1A, APOA4, CPT2, LIPF, CD36, MOGAT2, PNLIPRP1, LIPC, PNPLA3, P4HB, APOC3, APOB, APOA1, LIPE, LIPA,
CPT1B, PNPLA4, PLB1, MOGAT3, APOE, DGAT2, APOA5, DGAT1, LIPG

Link: http://www.hmdb.ca/metabolites/HMDB45029
